Cat Eye syndrome
Homo sapiens, Enrichr library Rare Diseases AutoRIF ARCHS4 Predictions

Set type: genes associated with a disease
Resource: https://amp.pharm.mssm.edu/geneshot/

Genes (200):
ABCC1, ABCD1, ABTB2, ACIN1, ADORA2A, AKT1S1, AMDHD2, AMPD3, ANAPC2, AP1B1, AP5B1, AP5Z1, APH1A, ARAP1, ARHGEF11, ARHGEF2, ATXN2L, ATXN7L3, AXIN1, B4GALT5, BAG6, BAX, BCL3, C1QA, C1QC,
CARM1, CCDC71, CCR5, CD163, CD4, CD40, CD68, CEBPB, CHERP, CHMP4B, CLASRP, CLCN7, CMTR1, CNOT3, CREG1, CSNK1G2, CTSD, CTSZ, DCAF15, DHX34, DHX58, DNM2, DOT1L, EHD1, ELF4,
ELK1, ELL, EMILIN2, EPOP, ERF, FBRS, FBXL19, FCGRT, FLII, FOLR2, FTL, FURIN, GAA, GAK, GATAD2A, GNAI2, GNB2, GPR84, GRAMD1A, GRINA, GRN, HCFC1, HCK, HELZ2, HIRA,
ICAM1, IER3, IL1RN, IL27, ISY1-RAB43, KDM5C, KHSRP, KIAA2013, KLF16, LAMP1, LILRB2, LILRB3, LILRB4, MAFG, MAN2B1, MAP3K11, MAPKAPK2, MED15, MED25, METRNL, MGAT1, MMP19, MMP9, MOGS, MSC,
MYO9B, NACC1, NECTIN2, NELFB, NFKB2, NFKBIE, NINJ1, NIPAL4, NOP9, NPL, NUCB1, OASL, OGFR, OSCAR, PBX2, PFKFB3, PHRF1, PIK3R5, PILRA, PIM3, PLAUR, PLEKHM2, PLEKHO2, PNPLA6, PPIF,
PPP1R12C, PPP6R1, PRKCD, PRRC2A, PSAP, PTBP1, PTPN1, RAB35, RAB5C, RAB7B, RAPGEF1, RELB, REXO1, RNASE1, RNF19B, SART1, SBF1, SBNO2, SCAF1, SDF4, SELENOO, SENP3, SEPTIN9, SETD1A, SF3A2,
SH3BP1, SIGLEC1, SIGLEC9, SIRPA, SLAMF7, SLC15A3, SLC2A6, SLC4A2, SMG5, SOCS1, SOCS3, SPHK1, SPI1, SPSB1, SQOR, SRC, STAB1, STK40, STRN4, STXBP2, SUPT6H, TAOK2, TCIRG1, TFE3, TGFB1,
TICAM1, TMEM127, TMEM259, TMEM63B, TNFAIP2, TNFRSF1B, TNIP1, TOM1, TRAF1, TRIM25, TRIM28, TRIP10, TYMP, U2AF2, UNC93B1, UPF1, USF2, VASP, WDR81, XAB2, ZC3H12A, ZDHHC5, ZNF710, ZNF787, ZNF865
